Organism: Xenopus laevis
Source: Gene Ontology annotations
Aspect: cellular component
Evidence codes: IEA electronic annotation; ISS sequence or structural similarity

Genes annotated directly (1):
- pld3.L (phospholipase D family member 3 L homeolog): is active in, ISS | located in, IEA

Genes annotated directly: located in, IEA (10):
pld3.S, ids.L, nsg1.L, faslg.L, faslg.S, epdr1.L, nsg1.S, rnaset2.L, neu1.L, acp2.S

GO term: lysosomal lumen
The volume enclosed within the lysosomal membrane.
Identifier: GO:0043202
Parent terms: is a vacuolar lumen; part of lysosome
